Compounds and their targets, Probes & Drugs
Organism: Homo sapiens

PD088617: AR (cellular pActivity 8.28)
PD172438: AR (cellular pActivity 8.49)
ARD-61: AR (cellular pActivity 8.57)
PD172446: AR (cellular pActivity 8.57)
ARD-7064: AR (cellular pActivity 8.63)
ARD-4056: AR (cellular pActivity 8.65)
ARD-1689: AR (cellular pActivity 8.73)
ARD-1683: AR (cellular pActivity 8.74)
PD172435: AR (cellular pActivity 8.82)
ARD-2128: AR (cellular pActivity 8.82); CRBN (cellular pActivity 8.8)
PD172476: AR (cellular pActivity 8.85)
PD172478: AR (cellular pActivity 8.85)
ARD-1690: AR (cellular pActivity 8.92)
ARD-7063: AR (cellular pActivity 8.94)
PD172150: AR (cellular pActivity 8.94); CRBN (cellular pActivity 8.94)
PD172427: AR (cellular pActivity 8.96)
ARD-1676: AR (cellular pActivity 8.96)
PD172137: AR (cellular pActivity 8.98); CRBN (cellular pActivity 8.98)
PD172135: AR (cellular pActivity 8.99); CRBN (cellular pActivity 8.99)
PD172425: AR (cellular pActivity 9.0)
PD172450: AR (cellular pActivity 9.05)
ARD-1693: AR (cellular pActivity 9.08)
PD172444: AR (cellular pActivity 9.1)
PD172433: AR (cellular pActivity 9.15)
PD172431: AR (cellular pActivity 9.22)
ARD-2051: AR (cellular pActivity 9.22)
ARD-1671: AR (cellular pActivity 9.25)
ARD-1684: AR (cellular pActivity 9.26)
PD172480: AR (cellular pActivity 9.3)
PD172488: AR (cellular pActivity 9.3)
PD172486: AR (cellular pActivity 9.36)
PD172147: AR (cellular pActivity 9.43); CRBN (cellular pActivity 9.43)
PD172454: AR (cellular pActivity 9.52)
PD172458: AR (cellular pActivity 9.52)
PD172470: AR (cellular pActivity 9.52)
ACP-105: AR (cellular pActivity 9.6)
PD172429: AR (cellular pActivity 9.7)
PD172456: AR (cellular pActivity 9.7)
PD172482: AR (cellular pActivity 9.7)
PD172472: AR (cellular pActivity 9.78)
